# PMC2671642__F5

Organism: Homo sapiens
Source: Harmonizome dataset PFOCR Pathway Figure Associations 2024
Set type: pathway
Association: protein-pathway associations extracted from figures in published literature
Measurement: association by literature curation

Comprehensive genomic characterization defines human glioblastoma genes and core pathways (Pathway Figure Optical Character Recognition, )

Genes (14):
- CDK4 (cyclin dependent kinase 4)
- CDKN2B (cyclin dependent kinase inhibitor 2B)
- CDK6 (cyclin dependent kinase 6)
- RB1 (RB transcriptional corepressor 1)
- EGFR (epidermal growth factor receptor)
- MDM2 (MDM2 proto-oncogene)
- CCND2 (cyclin D2)
- CDKN2A (cyclin dependent kinase inhibitor 2A)
- NF1 (neurofibromin 1)
- ERBB2 (erb-b2 receptor tyrosine kinase 2)
- PTEN (phosphatase and tensin homolog)
- CDKN2C (cyclin dependent kinase inhibitor 2C)
- PDGFRA (platelet derived growth factor receptor alpha)
- MDM4 (MDM4 regulator of p53)

Study: PMC2671642
Link: https://pfocr.wikipathways.org/figures/PMC2671642__F5.html
